PIK3R6 (Homo sapiens): relations recorded in curated interaction databases

PIK3R6 interacts with ASRGL1 (BioGRID) [PMID 33961781]; DHX9 (IntAct/BioGRID) [PMID 30021884]; H1-1 (IntAct/BioGRID) [PMID 30021884]; HSPA8 (BioGRID) [PMID 33961781]; PDE3B (IntAct) [PMID 21393242]; PIK3CG (BioGRID) [PMID 16476736]; PRKAG3 (BioGRID) [PMID 31900314]; RAPGEF3 (IntAct) [PMID 21393242]; RFC5 (IntAct/BioGRID) [PMID 30021884]; RPL10A (IntAct/BioGRID) [PMID 30021884]; S100A10 (IntAct/BioGRID) [PMID 30021884]; STUB1 (BioGRID) [PMID 33961781]; STX3 (IntAct/BioGRID) [PMID 30021884]; TCP1 (IntAct/BioGRID) [PMID 30021884].
PIK3R6 is in a complex with PIK3CG (IntAct) [PMID 10358071, 14681455, 20379207, 24587488].